PI3-kinase delta (PIK3CD)
Therapeutic Target Database, successful target

Gene: PIK3CD
Synonyms: PtdIns-3-kinase subunit p110-delta; PtdIns-3-kinase subunit delta; Phosphoinositide 3-kinase delta; Phosphatidylinositol-4,5-bisphosphate 3-kinase catalytic subunit, delta isoform; Phosphatidylinositol 4,5-bisphosphate 3-kinase catalytic subunit delta isoform; Phosphatidylinositol 4,5-bisphosphate 3-kinase 110 kDa catalytic subunit delta; PI3Kdelta; PI3K-delta; PI3-kinase subunit delta; PI3-kinase p110 subunit delta; P110delta
Class: Kinase
EC number: EC 2.7.1.153
Function: Phosphoinositide-3-kinase (PI3K) that phosphorylates PtdIns(4,5)P2 (Phosphatidylinositol 4,5-bisphosphate) to generate phosphatidylinositol 3,4,5-trisphosphate (PIP3). PIP3 plays a key role by recruiting PH domain-containing proteins to the membrane, including AKT1 and PDPK1, activating signaling cascades involved in cell growth, survival, proliferation, motility and morphology. Mediates immune responses. Plays a role in B-cell development, proliferation, migration, and function. Required for B-cell receptor (BCR) signaling. Mediates B-cell proliferation response to anti-IgM, anti-CD40 and IL4 stimulation. Promotes cytokine production in response to TLR4 and TLR9. Required for antibody class switch mediated by TLR9. Involved in the antigen presentation function of B-cells. Involved in B-cell chemotaxis in response to CXCL13 and sphingosine 1-phosphate (S1P). Required for proliferation, signaling and cytokine production of naive, effector and memory T-cells. Required for T-cell receptor (TCR) signaling. Mediates TCR signaling events at the immune synapse. Activation by TCR leads to antigen-dependent memory T-cell migration and retention to antigenic tissues. Together with PIK3CG participates in T-cell development. Contributes to T-helper cell expansion and differentiation. Required for T-cell migration mediated by homing receptors SELL/CD62L, CCR7 and S1PR1 and antigen dependent recruitment of T-cells. Together with PIK3CG is involved in natural killer (NK) cell development and migration towards the sites of inflammation. Participates in NK cell receptor activation. Have a role in NK cell maturation and cytokine production. Together with PIK3CG is involved in neutrophil chemotaxis and extravasation. Together with PIK3CG participates in neutrophil respiratory burst. Have important roles in mast-cell development and mast cell mediated allergic response. Involved in stem cell factor (SCF)-mediated proliferation, adhesion and migration. Required for allergen-IgE-induced degranulation and cytokine release. The lipid kinase activity is required for its biological function. Isoform 2 may be involved in stabilizing total RAS levels, resulting in increased ERK phosphorylation and increased PI3K activity.

Drugs by highest clinical status
Approved: Idelalisib (inhibitor); Leniolisib; Umbralisib (inhibitor); IPI-145 (modulator); BAY 80-6946 (inhibitor)
Phase 3: Buparlisib (inhibitor)
Phase 2: INCB50465 (inhibitor); RP6530 (inhibitor); Parsaclisib; AZD8154
Phase 1/2: INCB40093 (inhibitor); ZX-101A; PA-799
Phase 1: AMG 319 (inhibitor); GS-9820 (inhibitor); ME-401 (inhibitor); GS-9901 (inhibitor); BGB-10188; HMPL-689; GSK2292767
Patented: Pyrrolo[2,3-d]pyrimidine derivative 28 (inhibitor)
Preclinical: XL-499 (inhibitor)
Terminated: Wortmannin (inhibitor)
Investigative: IC87114 (inhibitor); IC980033 (inhibitor); ETP-46321; LY-292223 (inhibitor); Ethyl 1-[(1H-benzimidazol-2(3H)one-5-yl)sulfonyl]-1H-pyrrole-2-carboxylate (inhibitor)
